Organism: Homo sapiens
Source: miEAA, GO Annotations indirect mature (part 1 of 2)

microRNAs (2198):
hsa-let-7a-3p, hsa-let-7a-5p, hsa-let-7b-3p, hsa-let-7b-5p, hsa-let-7c-3p, hsa-let-7c-5p, hsa-let-7d-5p, hsa-let-7e-5p, hsa-let-7f-1-3p, hsa-let-7f-2-3p, hsa-let-7f-5p, hsa-let-7g-5p, hsa-let-7i-5p, hsa-miR-1-3p, hsa-miR-100-3p, hsa-miR-100-5p, hsa-miR-101-3p, hsa-miR-101-5p, hsa-miR-103a-3p, hsa-miR-105-3p, hsa-miR-105-5p, hsa-miR-106a-3p, hsa-miR-106a-5p, hsa-miR-106b-3p, hsa-miR-106b-5p,
hsa-miR-107, hsa-miR-10a-3p, hsa-miR-10a-5p, hsa-miR-10b-3p, hsa-miR-10b-5p, hsa-miR-1178-3p, hsa-miR-1178-5p, hsa-miR-1179, hsa-miR-1180-3p, hsa-miR-1180-5p, hsa-miR-1182, hsa-miR-1183, hsa-miR-1184, hsa-miR-1185-1-3p, hsa-miR-1185-2-3p, hsa-miR-1185-5p, hsa-miR-1193, hsa-miR-1197, hsa-miR-1199-3p, hsa-miR-1199-5p, hsa-miR-1200, hsa-miR-1202, hsa-miR-1205, hsa-miR-1206, hsa-miR-1207-3p,
hsa-miR-1207-5p, hsa-miR-122-3p, hsa-miR-122-5p, hsa-miR-1224-3p, hsa-miR-1224-5p, hsa-miR-1225-3p, hsa-miR-1226-3p, hsa-miR-1226-5p, hsa-miR-1227-3p, hsa-miR-1227-5p, hsa-miR-1228-3p, hsa-miR-1228-5p, hsa-miR-1229-3p, hsa-miR-122b-3p, hsa-miR-122b-5p, hsa-miR-1231, hsa-miR-1233-3p, hsa-miR-1233-5p, hsa-miR-1234-3p, hsa-miR-1236-3p, hsa-miR-1237-3p, hsa-miR-1237-5p, hsa-miR-1238-3p, hsa-miR-1238-5p, hsa-miR-124-3p,
hsa-miR-124-5p, hsa-miR-1244, hsa-miR-1245a, hsa-miR-1245b-3p, hsa-miR-1245b-5p, hsa-miR-1246, hsa-miR-1247-3p, hsa-miR-1248, hsa-miR-1249-3p, hsa-miR-1249-5p, hsa-miR-1250-3p, hsa-miR-1251-3p, hsa-miR-1252-3p, hsa-miR-1252-5p, hsa-miR-1255a, hsa-miR-1255b-2-3p, hsa-miR-1255b-5p, hsa-miR-1256, hsa-miR-1257, hsa-miR-125a-3p, hsa-miR-125a-5p, hsa-miR-125b-1-3p, hsa-miR-125b-2-3p, hsa-miR-125b-5p, hsa-miR-126-3p,
hsa-miR-126-5p, hsa-miR-1260a, hsa-miR-1260b, hsa-miR-1261, hsa-miR-1262, hsa-miR-1265, hsa-miR-1266-3p, hsa-miR-1266-5p, hsa-miR-1267, hsa-miR-1268a, hsa-miR-1268b, hsa-miR-1269a, hsa-miR-1269b, hsa-miR-127-5p, hsa-miR-1270, hsa-miR-1271-3p, hsa-miR-1271-5p, hsa-miR-1272, hsa-miR-1273c, hsa-miR-1273h-3p, hsa-miR-1273h-5p, hsa-miR-1275, hsa-miR-1276, hsa-miR-1277-3p, hsa-miR-1277-5p,
hsa-miR-1278, hsa-miR-1279, hsa-miR-128-1-5p, hsa-miR-128-2-5p, hsa-miR-128-3p, hsa-miR-1281, hsa-miR-1282, hsa-miR-1284, hsa-miR-1285-3p, hsa-miR-1285-5p, hsa-miR-1286, hsa-miR-1287-3p, hsa-miR-1288-5p, hsa-miR-1289, hsa-miR-129-1-3p, hsa-miR-129-2-3p, hsa-miR-129-5p, hsa-miR-1290, hsa-miR-1291, hsa-miR-1292-3p, hsa-miR-1292-5p, hsa-miR-1293, hsa-miR-1294, hsa-miR-1295b-3p, hsa-miR-1295b-5p,
hsa-miR-1296-3p, hsa-miR-1296-5p, hsa-miR-1297, hsa-miR-1298-5p, hsa-miR-1299, hsa-miR-1301-3p, hsa-miR-1301-5p, hsa-miR-1302, hsa-miR-1303, hsa-miR-1304-3p, hsa-miR-1304-5p, hsa-miR-1305, hsa-miR-1306-5p, hsa-miR-1307-3p, hsa-miR-130a-3p, hsa-miR-130a-5p, hsa-miR-130b-3p, hsa-miR-130b-5p, hsa-miR-132-3p, hsa-miR-132-5p, hsa-miR-1321, hsa-miR-1322, hsa-miR-1323, hsa-miR-133a-3p, hsa-miR-133a-5p,
hsa-miR-133b, hsa-miR-134-3p, hsa-miR-134-5p, hsa-miR-1343-3p, hsa-miR-1343-5p, hsa-miR-135a-3p, hsa-miR-135a-5p, hsa-miR-135b-3p, hsa-miR-136-3p, hsa-miR-136-5p, hsa-miR-137-3p, hsa-miR-138-1-3p, hsa-miR-138-2-3p, hsa-miR-138-5p, hsa-miR-139-3p, hsa-miR-139-5p, hsa-miR-140-3p, hsa-miR-140-5p, hsa-miR-141-3p, hsa-miR-141-5p, hsa-miR-142-3p, hsa-miR-142-5p, hsa-miR-143-3p, hsa-miR-143-5p, hsa-miR-144-3p,
hsa-miR-144-5p, hsa-miR-145-3p, hsa-miR-145-5p, hsa-miR-1468-3p, hsa-miR-146a-3p, hsa-miR-146a-5p, hsa-miR-146b-3p, hsa-miR-146b-5p, hsa-miR-1470, hsa-miR-147a, hsa-miR-147b-3p, hsa-miR-148a-3p, hsa-miR-148a-5p, hsa-miR-148b-3p, hsa-miR-149-3p, hsa-miR-149-5p, hsa-miR-150-3p, hsa-miR-150-5p, hsa-miR-151a-3p, hsa-miR-151a-5p, hsa-miR-151b, hsa-miR-152-3p, hsa-miR-152-5p, hsa-miR-153-3p, hsa-miR-153-5p,
hsa-miR-1537-3p, hsa-miR-1537-5p, hsa-miR-1538, hsa-miR-1539, hsa-miR-154-3p, hsa-miR-154-5p, hsa-miR-155-5p, hsa-miR-1587, hsa-miR-15a-3p, hsa-miR-15a-5p, hsa-miR-15b-3p, hsa-miR-15b-5p, hsa-miR-16-1-3p, hsa-miR-16-2-3p, hsa-miR-16-5p, hsa-miR-17-3p, hsa-miR-17-5p, hsa-miR-181a-2-3p, hsa-miR-181a-5p, hsa-miR-181b-5p, hsa-miR-181c-5p, hsa-miR-181d-5p, hsa-miR-182-3p, hsa-miR-182-5p, hsa-miR-1825,
hsa-miR-1827, hsa-miR-183-3p, hsa-miR-183-5p, hsa-miR-184, hsa-miR-185-3p, hsa-miR-185-5p, hsa-miR-186-3p, hsa-miR-186-5p, hsa-miR-187-5p, hsa-miR-188-3p, hsa-miR-188-5p, hsa-miR-18a-3p, hsa-miR-18a-5p, hsa-miR-18b-3p, hsa-miR-18b-5p, hsa-miR-1908-3p, hsa-miR-1908-5p, hsa-miR-1909-3p, hsa-miR-1909-5p, hsa-miR-190a-3p, hsa-miR-190a-5p, hsa-miR-190b-5p, hsa-miR-191-3p, hsa-miR-191-5p, hsa-miR-1910-3p,
hsa-miR-1911-3p, hsa-miR-1911-5p, hsa-miR-1912-3p, hsa-miR-1913, hsa-miR-1914-3p, hsa-miR-1914-5p, hsa-miR-1915-3p, hsa-miR-1915-5p, hsa-miR-192-3p, hsa-miR-192-5p, hsa-miR-193a-3p, hsa-miR-193a-5p, hsa-miR-193b-3p, hsa-miR-193b-5p, hsa-miR-194-3p, hsa-miR-194-5p, hsa-miR-195-3p, hsa-miR-195-5p, hsa-miR-196a-3p, hsa-miR-196a-5p, hsa-miR-196b-5p, hsa-miR-197-3p, hsa-miR-197-5p, hsa-miR-1972, hsa-miR-1976,
hsa-miR-198, hsa-miR-199a-3p, hsa-miR-199a-5p, hsa-miR-199b-3p, hsa-miR-199b-5p, hsa-miR-19a-3p, hsa-miR-19a-5p, hsa-miR-19b-1-5p, hsa-miR-19b-2-5p, hsa-miR-19b-3p, hsa-miR-200a-3p, hsa-miR-200a-5p, hsa-miR-200b-3p, hsa-miR-200b-5p, hsa-miR-200c-3p, hsa-miR-200c-5p, hsa-miR-202-3p, hsa-miR-202-5p, hsa-miR-203a-3p, hsa-miR-203a-5p, hsa-miR-203b-3p, hsa-miR-203b-5p, hsa-miR-204-3p, hsa-miR-204-5p, hsa-miR-205-3p,
hsa-miR-205-5p, hsa-miR-2053, hsa-miR-2054, hsa-miR-206, hsa-miR-208a-5p, hsa-miR-208b-5p, hsa-miR-20a-3p, hsa-miR-20a-5p, hsa-miR-20b-3p, hsa-miR-20b-5p, hsa-miR-21-3p, hsa-miR-21-5p, hsa-miR-210-3p, hsa-miR-210-5p, hsa-miR-211-3p, hsa-miR-211-5p, hsa-miR-2110, hsa-miR-2113, hsa-miR-2114-5p, hsa-miR-2115-3p, hsa-miR-2115-5p, hsa-miR-2116-5p, hsa-miR-2117, hsa-miR-212-3p, hsa-miR-212-5p,
hsa-miR-214-3p, hsa-miR-214-5p, hsa-miR-215-3p, hsa-miR-215-5p, hsa-miR-216a-3p, hsa-miR-216a-5p, hsa-miR-216b-3p, hsa-miR-216b-5p, hsa-miR-217-5p, hsa-miR-218-1-3p, hsa-miR-218-5p, hsa-miR-219a-1-3p, hsa-miR-219a-2-3p, hsa-miR-219a-5p, hsa-miR-219b-3p, hsa-miR-219b-5p, hsa-miR-22-3p, hsa-miR-22-5p, hsa-miR-221-3p, hsa-miR-222-3p, hsa-miR-222-5p, hsa-miR-223-3p, hsa-miR-223-5p, hsa-miR-224-3p, hsa-miR-224-5p,
hsa-miR-2276-3p, hsa-miR-2276-5p, hsa-miR-2277-3p, hsa-miR-2278, hsa-miR-2355-3p, hsa-miR-2355-5p, hsa-miR-2392, hsa-miR-23a-3p, hsa-miR-23a-5p, hsa-miR-23b-3p, hsa-miR-23b-5p, hsa-miR-23c, hsa-miR-24-3p, hsa-miR-2467-3p, hsa-miR-2467-5p, hsa-miR-25-3p, hsa-miR-25-5p, hsa-miR-2681-3p, hsa-miR-2681-5p, hsa-miR-2682-3p, hsa-miR-2682-5p, hsa-miR-26a-1-3p, hsa-miR-26a-2-3p, hsa-miR-26a-5p, hsa-miR-26b-3p,
hsa-miR-26b-5p, hsa-miR-27a-3p, hsa-miR-27a-5p, hsa-miR-27b-3p, hsa-miR-27b-5p, hsa-miR-28-3p, hsa-miR-28-5p, hsa-miR-2861, hsa-miR-2909, hsa-miR-296-3p, hsa-miR-296-5p, hsa-miR-297, hsa-miR-298, hsa-miR-299-3p, hsa-miR-299-5p, hsa-miR-29a-3p, hsa-miR-29a-5p, hsa-miR-29b-1-5p, hsa-miR-29b-2-5p, hsa-miR-29b-3p, hsa-miR-29c-3p, hsa-miR-300, hsa-miR-301a-3p, hsa-miR-301a-5p, hsa-miR-301b-3p,
hsa-miR-301b-5p, hsa-miR-302a-3p, hsa-miR-302a-5p, hsa-miR-302b-3p, hsa-miR-302b-5p, hsa-miR-302c-3p, hsa-miR-302d-3p, hsa-miR-302d-5p, hsa-miR-302e, hsa-miR-302f, hsa-miR-3064-3p, hsa-miR-3064-5p, hsa-miR-3065-3p, hsa-miR-3065-5p, hsa-miR-3074-5p, hsa-miR-30a-3p, hsa-miR-30a-5p, hsa-miR-30b-3p, hsa-miR-30b-5p, hsa-miR-30c-1-3p, hsa-miR-30c-2-3p, hsa-miR-30c-5p, hsa-miR-30d-3p, hsa-miR-30d-5p, hsa-miR-30e-3p,
hsa-miR-30e-5p, hsa-miR-31-3p, hsa-miR-31-5p, hsa-miR-3116, hsa-miR-3118, hsa-miR-3120-3p, hsa-miR-3120-5p, hsa-miR-3121-3p, hsa-miR-3121-5p, hsa-miR-3122, hsa-miR-3123, hsa-miR-3124-3p, hsa-miR-3125, hsa-miR-3126-5p, hsa-miR-3127-3p, hsa-miR-3127-5p, hsa-miR-3128, hsa-miR-3129-3p, hsa-miR-3129-5p, hsa-miR-3130-3p, hsa-miR-3130-5p, hsa-miR-3132, hsa-miR-3133, hsa-miR-3134, hsa-miR-3135b,
hsa-miR-3136-3p, hsa-miR-3136-5p, hsa-miR-3137, hsa-miR-3139, hsa-miR-3140-3p, hsa-miR-3140-5p, hsa-miR-3141, hsa-miR-3142, hsa-miR-3143, hsa-miR-3144-3p, hsa-miR-3144-5p, hsa-miR-3145-3p, hsa-miR-3145-5p, hsa-miR-3147, hsa-miR-3148, hsa-miR-3150a-3p, hsa-miR-3150a-5p, hsa-miR-3150b-3p, hsa-miR-3150b-5p, hsa-miR-3151-5p, hsa-miR-3152-5p, hsa-miR-3153, hsa-miR-3154, hsa-miR-3155a, hsa-miR-3155b,
hsa-miR-3156-3p, hsa-miR-3156-5p, hsa-miR-3157-3p, hsa-miR-3157-5p, hsa-miR-3158-3p, hsa-miR-3158-5p, hsa-miR-3159, hsa-miR-3160-3p, hsa-miR-3160-5p, hsa-miR-3161, hsa-miR-3162-5p, hsa-miR-3163, hsa-miR-3165, hsa-miR-3166, hsa-miR-3167, hsa-miR-3170, hsa-miR-3171, hsa-miR-3173-3p, hsa-miR-3173-5p, hsa-miR-3174, hsa-miR-3175, hsa-miR-3176, hsa-miR-3177-3p, hsa-miR-3177-5p, hsa-miR-3178,
hsa-miR-3179, hsa-miR-3180, hsa-miR-3180-3p, hsa-miR-3180-5p, hsa-miR-3182, hsa-miR-3183, hsa-miR-3184-3p, hsa-miR-3184-5p, hsa-miR-3185, hsa-miR-3186-5p, hsa-miR-3187-3p, hsa-miR-3187-5p, hsa-miR-3188, hsa-miR-3189-3p, hsa-miR-3189-5p, hsa-miR-3190-3p, hsa-miR-3190-5p, hsa-miR-3191-3p, hsa-miR-3191-5p, hsa-miR-3192-3p, hsa-miR-3192-5p, hsa-miR-3194-3p, hsa-miR-3194-5p, hsa-miR-3196, hsa-miR-3197,
hsa-miR-3198, hsa-miR-3199, hsa-miR-32-3p, hsa-miR-32-5p, hsa-miR-3200-3p, hsa-miR-3200-5p, hsa-miR-3201, hsa-miR-3202, hsa-miR-320a-3p, hsa-miR-320b, hsa-miR-320c, hsa-miR-320d, hsa-miR-320e, hsa-miR-323a-3p, hsa-miR-323a-5p, hsa-miR-324-3p, hsa-miR-324-5p, hsa-miR-325, hsa-miR-326, hsa-miR-328-3p, hsa-miR-328-5p, hsa-miR-329-3p, hsa-miR-329-5p, hsa-miR-330-3p, hsa-miR-330-5p,
hsa-miR-331-3p, hsa-miR-331-5p, hsa-miR-335-3p, hsa-miR-335-5p, hsa-miR-337-3p, hsa-miR-338-3p, hsa-miR-338-5p, hsa-miR-339-5p, hsa-miR-33a-3p, hsa-miR-33a-5p, hsa-miR-33b-3p, hsa-miR-33b-5p, hsa-miR-340-3p, hsa-miR-340-5p, hsa-miR-342-3p, hsa-miR-342-5p, hsa-miR-345-3p, hsa-miR-345-5p, hsa-miR-34a-3p, hsa-miR-34a-5p, hsa-miR-34b-3p, hsa-miR-34b-5p, hsa-miR-34c-3p, hsa-miR-34c-5p, hsa-miR-3529-3p,
hsa-miR-3529-5p, hsa-miR-3605-5p, hsa-miR-3606-3p, hsa-miR-3606-5p, hsa-miR-3609, hsa-miR-361-3p, hsa-miR-361-5p, hsa-miR-3611, hsa-miR-3612, hsa-miR-3613-3p, hsa-miR-3613-5p, hsa-miR-3614-3p, hsa-miR-3614-5p, hsa-miR-3616-3p, hsa-miR-3616-5p, hsa-miR-3617-3p, hsa-miR-3617-5p, hsa-miR-3619-5p, hsa-miR-362-3p, hsa-miR-3620-3p, hsa-miR-3620-5p, hsa-miR-3621, hsa-miR-3622a-3p, hsa-miR-3622a-5p, hsa-miR-3622b-3p,
hsa-miR-3622b-5p, hsa-miR-363-3p, hsa-miR-363-5p, hsa-miR-3646, hsa-miR-3648, hsa-miR-3649, hsa-miR-3650, hsa-miR-3652, hsa-miR-3655, hsa-miR-3657, hsa-miR-3658, hsa-miR-3659, hsa-miR-365a-3p, hsa-miR-365a-5p, hsa-miR-365b-3p, hsa-miR-365b-5p, hsa-miR-3660, hsa-miR-3661, hsa-miR-3662, hsa-miR-3663-3p, hsa-miR-3663-5p, hsa-miR-3664-3p, hsa-miR-3664-5p, hsa-miR-3665, hsa-miR-3666,
hsa-miR-3667-3p, hsa-miR-3668, hsa-miR-367-3p, hsa-miR-367-5p, hsa-miR-3671, hsa-miR-3672, hsa-miR-3674, hsa-miR-3675-3p, hsa-miR-3675-5p, hsa-miR-3677-5p, hsa-miR-3678-3p, hsa-miR-3679-3p, hsa-miR-3679-5p, hsa-miR-3680-3p, hsa-miR-3680-5p, hsa-miR-3681-3p, hsa-miR-3682-3p, hsa-miR-3685, hsa-miR-3686, hsa-miR-3688-3p, hsa-miR-3688-5p, hsa-miR-3689a-3p, hsa-miR-3689a-5p, hsa-miR-3689b-3p, hsa-miR-3689b-5p,
hsa-miR-3689c, hsa-miR-3689d, hsa-miR-3689e, hsa-miR-3689f, hsa-miR-369-3p, hsa-miR-369-5p, hsa-miR-3690, hsa-miR-3691-3p, hsa-miR-3692-3p, hsa-miR-3692-5p, hsa-miR-370-3p, hsa-miR-370-5p, hsa-miR-3713, hsa-miR-3714, hsa-miR-371a-5p, hsa-miR-371b-3p, hsa-miR-371b-5p, hsa-miR-372-3p, hsa-miR-372-5p, hsa-miR-373-3p, hsa-miR-373-5p, hsa-miR-374a-3p, hsa-miR-374a-5p, hsa-miR-374b-5p, hsa-miR-374c-5p,
hsa-miR-375-3p, hsa-miR-376a-2-5p, hsa-miR-376a-3p, hsa-miR-376a-5p, hsa-miR-376b-3p, hsa-miR-376c-3p, hsa-miR-377-3p, hsa-miR-377-5p, hsa-miR-378a-3p, hsa-miR-378a-5p, hsa-miR-378b, hsa-miR-378c, hsa-miR-378d, hsa-miR-378e, hsa-miR-378f, hsa-miR-378g, hsa-miR-378h, hsa-miR-378i, hsa-miR-378j, hsa-miR-379-3p, hsa-miR-379-5p, hsa-miR-380-3p, hsa-miR-380-5p, hsa-miR-381-3p, hsa-miR-382-3p,
hsa-miR-382-5p, hsa-miR-383-3p, hsa-miR-383-5p, hsa-miR-384, hsa-miR-3907, hsa-miR-3908, hsa-miR-3909, hsa-miR-3910, hsa-miR-3911, hsa-miR-3912-5p, hsa-miR-3913-3p, hsa-miR-3913-5p, hsa-miR-3914, hsa-miR-3915, hsa-miR-3916, hsa-miR-3918, hsa-miR-3919, hsa-miR-3920, hsa-miR-3921, hsa-miR-3922-3p, hsa-miR-3922-5p, hsa-miR-3924, hsa-miR-3925-3p, hsa-miR-3925-5p, hsa-miR-3926,
hsa-miR-3927-3p, hsa-miR-3927-5p, hsa-miR-3928-3p, hsa-miR-3929, hsa-miR-3934-3p, hsa-miR-3934-5p, hsa-miR-3935, hsa-miR-3936, hsa-miR-3937, hsa-miR-3938, hsa-miR-3940-3p, hsa-miR-3940-5p, hsa-miR-3941, hsa-miR-3942-3p, hsa-miR-3943, hsa-miR-3944-5p, hsa-miR-3945, hsa-miR-3960, hsa-miR-3972, hsa-miR-3973, hsa-miR-3974, hsa-miR-3975, hsa-miR-3976, hsa-miR-3977, hsa-miR-3978,
hsa-miR-409-3p, hsa-miR-409-5p, hsa-miR-410-3p, hsa-miR-411-3p, hsa-miR-411-5p, hsa-miR-412-3p, hsa-miR-412-5p, hsa-miR-421, hsa-miR-422a, hsa-miR-423-3p, hsa-miR-423-5p, hsa-miR-424-3p, hsa-miR-424-5p, hsa-miR-425-5p, hsa-miR-4251, hsa-miR-4252, hsa-miR-4253, hsa-miR-4254, hsa-miR-4255, hsa-miR-4257, hsa-miR-4259, hsa-miR-4260, hsa-miR-4261, hsa-miR-4262, hsa-miR-4263,
hsa-miR-4264, hsa-miR-4266, hsa-miR-4267, hsa-miR-4268, hsa-miR-4269, hsa-miR-4270, hsa-miR-4271, hsa-miR-4272, hsa-miR-4273, hsa-miR-4274, hsa-miR-4275, hsa-miR-4276, hsa-miR-4277, hsa-miR-4278, hsa-miR-4279, hsa-miR-4280, hsa-miR-4282, hsa-miR-4283, hsa-miR-4284, hsa-miR-4285, hsa-miR-4286, hsa-miR-4287, hsa-miR-4289, hsa-miR-429, hsa-miR-4290,
hsa-miR-4291, hsa-miR-4292, hsa-miR-4293, hsa-miR-4294, hsa-miR-4295, hsa-miR-4297, hsa-miR-4298, hsa-miR-4299, hsa-miR-4300, hsa-miR-4301, hsa-miR-4302, hsa-miR-4303, hsa-miR-4306, hsa-miR-4307, hsa-miR-4308, hsa-miR-4309, hsa-miR-431-5p, hsa-miR-4310, hsa-miR-4312, hsa-miR-4313, hsa-miR-4314, hsa-miR-4315, hsa-miR-4316, hsa-miR-4319, hsa-miR-432-3p,
hsa-miR-432-5p, hsa-miR-4320, hsa-miR-4323, hsa-miR-4324, hsa-miR-4325, hsa-miR-4326, hsa-miR-4327, hsa-miR-4328, hsa-miR-4329, hsa-miR-433-3p, hsa-miR-4330, hsa-miR-4418, hsa-miR-4421, hsa-miR-4422, hsa-miR-4423-3p, hsa-miR-4423-5p, hsa-miR-4424, hsa-miR-4425, hsa-miR-4426, hsa-miR-4427, hsa-miR-4428, hsa-miR-4429, hsa-miR-4430, hsa-miR-4432, hsa-miR-4433a-3p,
hsa-miR-4433a-5p, hsa-miR-4433b-3p, hsa-miR-4433b-5p, hsa-miR-4434, hsa-miR-4435, hsa-miR-4436a, hsa-miR-4436b-3p, hsa-miR-4436b-5p, hsa-miR-4437, hsa-miR-4438, hsa-miR-4439, hsa-miR-4441, hsa-miR-4442, hsa-miR-4443, hsa-miR-4445-3p, hsa-miR-4445-5p, hsa-miR-4446-5p, hsa-miR-4447, hsa-miR-4448, hsa-miR-4449, hsa-miR-4451, hsa-miR-4452, hsa-miR-4453, hsa-miR-4454, hsa-miR-4455,
hsa-miR-4456, hsa-miR-4457, hsa-miR-4458, hsa-miR-4460, hsa-miR-4462, hsa-miR-4463, hsa-miR-4464, hsa-miR-4465, hsa-miR-4466, hsa-miR-4467, hsa-miR-4468, hsa-miR-4469, hsa-miR-4470, hsa-miR-4471, hsa-miR-4472, hsa-miR-4473, hsa-miR-4474-3p, hsa-miR-4474-5p, hsa-miR-4475, hsa-miR-4476, hsa-miR-4477a, hsa-miR-4477b, hsa-miR-4478, hsa-miR-448, hsa-miR-4480,
hsa-miR-4481, hsa-miR-4482-3p, hsa-miR-4482-5p, hsa-miR-4483, hsa-miR-4484, hsa-miR-4485-5p, hsa-miR-4486, hsa-miR-4487, hsa-miR-4488, hsa-miR-4489, hsa-miR-4490, hsa-miR-4492, hsa-miR-4493, hsa-miR-4494, hsa-miR-4495, hsa-miR-4496, hsa-miR-4498, hsa-miR-4499, hsa-miR-449a, hsa-miR-449b-3p, hsa-miR-449b-5p, hsa-miR-449c-5p, hsa-miR-4500, hsa-miR-4501, hsa-miR-4502,
hsa-miR-4503, hsa-miR-4504, hsa-miR-4505, hsa-miR-4506, hsa-miR-4507, hsa-miR-4509, hsa-miR-450a-1-3p, hsa-miR-450a-2-3p, hsa-miR-450b-3p, hsa-miR-450b-5p, hsa-miR-4510, hsa-miR-4511, hsa-miR-4512, hsa-miR-4513, hsa-miR-4514, hsa-miR-4516, hsa-miR-4517, hsa-miR-4518, hsa-miR-451a, hsa-miR-451b, hsa-miR-452-3p, hsa-miR-452-5p, hsa-miR-4520-2-3p, hsa-miR-4520-3p, hsa-miR-4521,
hsa-miR-4522, hsa-miR-4524a-3p, hsa-miR-4524a-5p, hsa-miR-4524b-3p, hsa-miR-4524b-5p, hsa-miR-4525, hsa-miR-4526, hsa-miR-4527, hsa-miR-4528, hsa-miR-4529-3p, hsa-miR-4530, hsa-miR-4531, hsa-miR-4533, hsa-miR-4534, hsa-miR-4537, hsa-miR-4538, hsa-miR-4539, hsa-miR-454-3p, hsa-miR-4540, hsa-miR-455-3p, hsa-miR-455-5p, hsa-miR-4632-3p, hsa-miR-4632-5p, hsa-miR-4633-3p, hsa-miR-4633-5p,
hsa-miR-4634, hsa-miR-4635, hsa-miR-4638-3p, hsa-miR-4638-5p, hsa-miR-4639-3p, hsa-miR-4639-5p, hsa-miR-4640-3p, hsa-miR-4640-5p, hsa-miR-4641, hsa-miR-4643, hsa-miR-4644, hsa-miR-4645-3p, hsa-miR-4645-5p, hsa-miR-4646-3p, hsa-miR-4646-5p, hsa-miR-4647, hsa-miR-4648, hsa-miR-4649-3p, hsa-miR-4649-5p, hsa-miR-4650-5p, hsa-miR-4651, hsa-miR-4652-3p, hsa-miR-4652-5p, hsa-miR-4653-3p, hsa-miR-4653-5p,
hsa-miR-4654, hsa-miR-4656, hsa-miR-4658, hsa-miR-4659a-3p, hsa-miR-4659a-5p, hsa-miR-4659b-3p, hsa-miR-4659b-5p, hsa-miR-466, hsa-miR-4660, hsa-miR-4661-3p, hsa-miR-4661-5p, hsa-miR-4662a-3p, hsa-miR-4662a-5p, hsa-miR-4662b, hsa-miR-4663, hsa-miR-4664-5p, hsa-miR-4665-5p, hsa-miR-4666a-3p, hsa-miR-4666a-5p, hsa-miR-4666b, hsa-miR-4667-3p, hsa-miR-4667-5p, hsa-miR-4668-3p, hsa-miR-4668-5p, hsa-miR-4669,
hsa-miR-4670-3p, hsa-miR-4671-3p, hsa-miR-4672, hsa-miR-4673, hsa-miR-4674, hsa-miR-4675, hsa-miR-4676-3p, hsa-miR-4676-5p, hsa-miR-4677-3p, hsa-miR-4677-5p, hsa-miR-4678, hsa-miR-4679, hsa-miR-4680-3p, hsa-miR-4680-5p, hsa-miR-4682, hsa-miR-4683, hsa-miR-4684-3p, hsa-miR-4684-5p, hsa-miR-4685-3p, hsa-miR-4685-5p, hsa-miR-4686, hsa-miR-4687-3p, hsa-miR-4687-5p, hsa-miR-4688, hsa-miR-4689,
hsa-miR-4690-3p, hsa-miR-4690-5p, hsa-miR-4691-3p, hsa-miR-4691-5p, hsa-miR-4692, hsa-miR-4693-3p, hsa-miR-4695-3p, hsa-miR-4695-5p, hsa-miR-4696, hsa-miR-4697-3p, hsa-miR-4697-5p, hsa-miR-4698, hsa-miR-4699-3p, hsa-miR-4699-5p, hsa-miR-4700-3p, hsa-miR-4700-5p, hsa-miR-4701-3p, hsa-miR-4701-5p, hsa-miR-4703-3p, hsa-miR-4704-3p, hsa-miR-4704-5p, hsa-miR-4705, hsa-miR-4706, hsa-miR-4707-3p, hsa-miR-4708-3p,
hsa-miR-4708-5p, hsa-miR-4709-3p, hsa-miR-4709-5p, hsa-miR-4710, hsa-miR-4711-3p, hsa-miR-4711-5p, hsa-miR-4712-3p, hsa-miR-4712-5p, hsa-miR-4713-3p, hsa-miR-4714-3p, hsa-miR-4714-5p, hsa-miR-4715-3p, hsa-miR-4715-5p, hsa-miR-4716-3p, hsa-miR-4716-5p, hsa-miR-4717-3p, hsa-miR-4717-5p, hsa-miR-4718, hsa-miR-4719, hsa-miR-4720-3p, hsa-miR-4720-5p, hsa-miR-4721, hsa-miR-4722-3p, hsa-miR-4722-5p, hsa-miR-4723-3p

microRNA set: Golgi membrane (GO:0000139)
